Gene set: midbody
Species: Homo sapiens
Database: Harmonizome dataset COMPARTMENTS Text-mining Protein Localization Evidence Scores
Description: A thin cytoplasmic bridge formed between daughter cells at the end of cytokinesis. The midbody forms where the contractile ring constricts, and may persist for some time before finally breaking to complete cytokinesis. (Gene Ontology, GO_0030496)
Set type: cellular component
Association: protein-cellular component associations from automated text-mining of biomedical literature
Measurement: association by text-mining

Genes (261):
KIF23, AURKB, CEP55, PLK1, KLHDC8B, INCENP, ECT2, RACGAP1, TEX14, ANLN, KIF14, KIF20A, CEP126, BIRC5, MITD1, AURKC, CCP110, TUBA1A, CCSER1, CNTLN, CENPE, CDK1, PLK3, PRC1, OR2A4,
KIF20B, FBXL2, PKP4, CGGBP1, CCDC124, CHMP4C, KIF4A, SEPTIN1, TSG101, PLK2, DCDC1, MOB1A, ARF6, CDCA8, PLEKHG6, ZFYVE19, MARK4, C6orf89, RIC8A, SECISBP2L, MAP4, VPS4A, CSPP1, RASGEF1B, VAMP8,
ZFYVE26, BRCA2, STK31, ARHGAP1, KRT4, TACC1, SEPTIN5, TBCD, EVI5, NUDC, EFHC1, ZBTB33, PCNT, ENTR1, YPEL5, KLHL2, NEK7, URB2, CHMP4A, RAB11FIP3, KLHL13, KLHL9, RAB3IP, H3-7, NUMA1,
H3-3B, H3-3A, YIF1B, SPAST, NUDCD3, ALKBH4, TTLL12, MPLKIP, CCNB1, PITPNM1, CENPF, PSG8, FBXL5, STARD9, TNFAIP1, MOB1B, GAS2L3, NAT14, SEPTIN9, STX2, PTPN13, NEK9, KIF2C, NEK6, KIF15,
KIF12, SNAPC2, CHMP5, WDFY3, CRMP1, CHMP4B, ANAPC13, CHMP1A, ATXN10, TBCCD1, DLG1, KATNB1, EXOC4, KIFC1, DYNC1LI2, KIF2B, MIR100, TEKT1, CDC25C, GPC2, MID1, GPSM2, MAP2, KIF3B, TPX2,
MAPT, NBR1, SEPTIN2, PPP2R3A, TTC19, CHMP3, RCC2, STX16, CD2AP, FIGN, CDK11A, TOM1L2, RANBP10, LZTS2, SNX18, UVRAG, TRIP13, TEKT2, MAD1L1, ASPM, SQSTM1, OLR1, VPS4B, MIF4GD, PLK4,
DIAPH3, TOM1L1, SEPTIN12, PKN2, GIPC1, NCOA4, KIF13A, NUP153, SSNA1, NINL, BUB1B, BRS3, PIK3C3, EMD, ROCK1, ITGB1BP1, CTBS, RAB24, NUP50P1, CEP57, FBXO7, CHMP2A, ANAPC10, CENPB, PRKD3,
TADA2A, CDKN2A, KIF13B, PIGY, MNX1, SH3PXD2A, ETV1, GPSM1, RUBCN, PLEKHB1, NEK2, NAT10, FZD1, CDC20, LIMA1, BRCA1, CENPU, BMP5, RAB11FIP1, RASSF1, SAV1, KIFC3, NUP50, PANK1, MAP9,
TADA3, KRIT1, SEH1L, HDAC5, SPART, COPS2, VILL, SEPTIN7, RANBP9, ANXA11, AKAP9, CBLIF, SH3GL1, MAPK14, DYNC1LI1, WWP1, SEPTIN3, MEGF6, CYLD, IGLV2-8, CTNND1, TCN1, CLC, MAP4K4, OGT,
ARL3, FLNA, DCTN1, AURKA, MARK2, CCDC88A, HES1, CENPS, RND2, STK3, PKP3, GMNN, ROCK1P1, SRI, SVIL, RGS14, KCNJ11, RPGRIP1L, FLCN, RAB11A, PBK, SHD, CALM3, CALM2, CALM1,
GAS1, PROM1, STK26, PSG9, CDK5RAP2, TMSB10, CLIC4, SGTA, H3-5, RAB11B, FMN1
